mmu-miR-878-3p
Mus musculus, Enrichr library TargetScan microRNA 2017

Set type: predicted targets of a microRNA
Resource: http://www.targetscan.org/

Genes (1946):
Mboat1, Adck1, Mynn, Insr, Nap1l2, Cep128, Sec62, Cops2, Gng12, Tmem42, Tmprss2, Llgl1, Gnb4, Srsf11, Brms1l, Zbtb34, Sidt1, Kdm7a, CES3, Fam135b, Niban2, Wdr20, Helz, Cpped1, Slc16a14,
Rhoj, Cnot6, Stx6, Kl, Tmem201, Prtg, Mgst2, Map7d3, Klhl28, Nrbp2, Rnf2, Reps2, Foxred2, Slc22a23, Gpc3, Pgap1, Onecut2, Dscaml1, Cadps2, Pabpc5, Tnrc6c, ZNF184, Man1a2, Fkbp3, Zkscan5,
Gnao1, Cd2ap, Samd13, Chn1, Il11ra1, Tmprss11e, Rab28, Armc8, Snapc1, Tra2b, Commd9, Smad2, Naa15, Pithd1, Ap3s2, Cpa4, ZNF853, Cul4b, Lrch2, CAPN14, Gtf3c3, Ctso, Fcmr, Fbxo36, Spcs1,
Map4k1, Saxo6, Fut4, Sspn, Qki, Gabrg2, Brd3, Ypel2, Adamts2, Ube2ql1, Adnp2, Plekha8, Sft2d2, Larp4, C19ORF57, Entpd3, Srp68, Caprin1, Uhmk1, Sltm, Gdap2, Rnf6, Mmp24, Rpl15, Pcgf3,
Dmac2, Deptor, Rassf2, Cacng8, Fxyd3, Cbx3, Dennd5b, Yipf6, Echdc1, Slc25a43, Esco2, Jkamp, Shisa2, Rap2b, Lce3d, Kcnip4, Tnfrsf8, Stxbp5, Cbx7, Sertad4, Purb, Api5, Rtl8a, Usp47, Fis1,
Syt12, Flt1, Prdm6, Denr, Ptgs1, Unc13a, Ireb2, Drc11, Cnnm3, Fos, Cadm2, Gatad2a, Tmem47, Tmem38b, Vangl1, Lims1, Trim58, Prcd, Klhl42, Eya1, Rnmt, Ppp6c, Chrnb2, Nhs, Rbfox1,
Mib1, Zfp512b, Atmin, Prmt5, Slc39a8, Zfp365, Akap11, Ppp1r26, Mbd1, Sh3pxd2a, Slc30a4, Pgrmc2, Dpysl5, Sbf2, Ap1ar, Cul9, Hdac11, Phyhip, Btbd7, Rgs20, Fam135a, C10ORF76, Cxadr, Crtam, Rnf34,
Themis, Usp14, Slc41a2, Atf7ip2, Lrrc8c, Cmtm4, Fndc3a, Nudt16, Srp14, Rbm45, Hoxa2, Pofut1, Scn7a, Ylpm1, Ppp4r1, Mmp7, Kcnq3, Zzz3, Iqsec2, Clmn, Nxph3, Hkdc1, Eif4e3, Leprot, Ampd3,
Rps6ka6, Ipo9, Ears2, Prmt2, Chrna7, Katnbl1, Neto1, Ntrk2, Zdhhc23, Ifit2, ZNF831, Trp53inp2, Sh2d4b, Csnk1g3, Sobp, Relt, Hikeshi, Cacna1c, Trpm7, Card10, Ric3, Pacsin2, Arhgef26, Bmper, Sorbs1,
Vhl, Slc16a1, Git1, Kcnq5, Klhl3, Shisa7, Vta1, Zdhhc8, Thrsp, Lrig2, Col12a1, Bbof1, Mfap4, Npnt, Syt15, Vrk3, Sike1, Lpgat1, Hras, Camk2d, Tnfsf4, Dchs1, C15ORF38-AP3S2, Ltb4r1, Trib1,
Agbl4, Ogdh, Sack1a, Pbx1, Zscan25, Sppl3, Psen2, Ext2, Iqsec3, Axin2, Jmjd4, Bcr, Gigyf2, Akt3, Sec24b, Prr35, Gnptab, Slc4a10, Pfkfb4, Jade1, Kcnma1, Piwil4, Slk, Rprml, Rabl6,
Tmem174, Tmem132c, Ccdc126, Reck, Hmgcr, Slc25a32, Dapk1, Fbxo21, Wfdc1, Tmed5, Snx3, Tex36, Matn3, Plcb4, Gpr83, Magi3, Rtf1, Fgd6, Vps39, Ghsr, Sox13, Dcaf10, Pag1, Pappa, C1ql2, Shroom2,
Kcna1, Adarb1, Mtf1, CHRFAM7A, Gk5, Cldn8, Nxn, Bag4, Moap1, Alpk2, C8ORF34, Map9, Opn3, Sertm1, Trmt1l, Kcnk2, L3mbtl3, Myof, C6ORF120, Dlgap2, Brinp1, Ophn1, Slc7a4, Ptprj, Gpr12,
Scn3b, Ankrd12, Setbp1, Ptafr, FRMD1, Hoxb13, Sntb2, Acvr1c, Vamp4, Srrm4, Phka1, Sec24c, Slc35e1, Btg1, Nsd3, Ralgps2, Atp2a2, Lurap1, Ascc1, Ap3b1, Uhrf1, Pigz, Sdf4, Marchf6, Traf3,
Irag1, Clxn, Abcf2, Ppbp, Bhmt2, Cfap210, Nalcn, Nefl, Enkur, Adam22, Camsap2, Cd109, Tmc1, C16ORF52, Dcx, Vwa3a, Cckar, Tomm20, Myd88, Tll2, Fam220a, Fermt1, Gcna, Acadl, Jak2,
Grina, Rbm3, Gimap6, Tmem242, Cnn3, Slc16a7, Tor1b, Nufip1, Lmo3, Tpcn2, Thsd7a, Usp46, Fktn, St6galnac3, Trappc11, Rimkla, Rbms3, Igf2bp1, Mbtps2, Elk4, Kcnj10, Rbm15b, Klhl25, Pcdhac1, Psd2,
Ralgapa2, Tnip1, Rab11fip1, Bpifa2, Cbx5, Pdk3, Cngb3, Cyth3, Insyn2a, Myef2, Herc3, Ms4a3, Tollip, Col4a3, Lrrk2, Madd, Ddx5, Ctdsp1, Csrnp3, Abcd2, Dpysl2, Synrg, Dnah10, Atp6v1c1, Hoxb3,
Slc30a6, Mobp, Lamp2, Plaa, B4galt1, Mylk4, Slc25a1, Agk, Nfia, Ids, Afdn, Irs1, Cox11, Rbfox2, Cttnbp2nl, Cd28, Lamc3, Mis12, PQLC2L, Kif5c, Rragd, Plekha6, Csf2rb, Clasp2, Krt75,
Rad50, Prkch, Pdha1, Pde4b, Btla, Usb1, Ntm, Trp53i11, Diras2, Vash1, Wfdc6b, Amotl1, Alkbh4, CTAGE1, Rph3al, Rdx, Stk38, Rrp15, Cul3, Tk2, Ptk2b, St8sia2, CCNI2, Blzf1, LCE2D,
Lztfl1, Lrrtm4, Dock9, Atp9a, Tmtc2, Syt2, Cxcl5, Setd5, Ndrg4, Mrtfb, Rock1, Cd47, Sox11, Tm2d1, Prkcb, Prdm15, Arhgap19, Pacs1, Akap12, Tmtc4, Rab27a, Cacng2, Ccn2, Morn2, Mapk9,
Pax8, Abhd13, Ccdc170, Tph2, Ankrd52, C9ORF170, Gsg1l, Kcnj12, Acad11, Gna14, Synj2, Opa3, Terf2ip, Pank1, Gmfb, Gnat1, Ncdn, Nr2c2, Isca2, Eprs1, Atg4d, Fkbp9, Tmem181a, Ptch1, Adgrl4,
Tgoln2, Ankrd22, Nrarp, Napb, Ccnd3, Tbc1d24, Taok1, FAM133A, Fat2, Snca, Vti1a, Steap4, Elmo1, Sgk2, B3galt1, Ehbp1, Zbtb22, Ube2o, Clspn, Cd27, Rims2, Glrb, Btn1a1, Nr5a2, Susd6,
Prkag2, Bend4, Zdhhc3, TVP23C, Pi15, Eif6, Pitpnm2, Etv5, Glyctk, Ankrd50, Pianp, Klf12, Agfg2, Tat, Cs, Mtdh, Ust, Ankrd46, Wdr1, Zxdc, Trim33, Vav2, Ptdss2, Itgav, Jph1,
Rflnb, Col5a2, Ttc5, Ndufaf3, Hs6st3, Zfand5, Rraga, Tmem170, Aars2, Pafah1b2, Snap29, Dido1, Agmat, Samd10, Cyb5b, Lrif1, Cd93, Foxn4, Abr, Fam91a1, Lasp1, Pld5, Casp2, Slc16a2, Gfpt1,
Lgi2, TDRD10, Slc35g2, Med27, Eln, Nap1l3, R3hcc1l, Eogt, Zbtb1, Fst, Son, Etv1, Cert1, Dok5, Lrrc58, Tbk1, Amot, Nedd1, Pip4p1, Ppil3, Trim2, Polr2h, Rpe, Epo, VDAC1P5,
Kcns1, Ppp3ca, Rxra, Atxn7, Aars1, Cdk6, Cnot1, Blk, Antxr2, Sln, Ppp3r1, Clint1, Crebzf, Cds2, Rcc1, Hdlbp, Nell2, Mcf2l, Cd53, Amotl2, Tcea3, Cdkn2b, Usp12, Pcdha2, Tmem108,
Pgr, Fam169a, Suds3, Pcyox1, Rnf14, Nptx1, C1galt1, Atp10d, Ca5b, Atg7, Myo6, Itk, Pou2af3, Grik2, Thap12, Arb2a, Spon1, Cdk14, Sestd1, Ubxn10, Tbl1xr1, Nmt2, Arl8b, MS4A6A, Vezf1,
Golt1b, Mtus1, Foxf1, Ccnl2, Vegfd, Eda, Pik3r1, Gtpbp1, Prkar2a, Macrod2, Rab22a, Eya2, Neurl1b, Hmox2, Klhl31, Npepps, Itpk1, Dpp10, Ccl3, Hrh4, Gabbr2, Trmt112, Rasal2, Hook3, Dnajb1,
Cacna2d2, Rnase9, Ppp1r8, CTSV, Xpr1, Grin2a, Mpv17l, Flg2, Rarb, Bmpr2, C2ORF68, Arpp19, Krt6a, Npy1r, Wdr26, Parp8, Srgap1, Lepr, Ubr2, Zbtb37, Ift54, Clybl, Eif4enif1, Uggt2, Wnk3,
Cinp, Pdcl, Plekhm1, Tab2, Ddx3x, Dhrs13, Mamld1, Cebpg, CXORF57, Rptor, Cd84, Gnai3, Dhrs3, Galnt7, Cd99l2, Scrn1, Specc1l, Cyyr1, Chst10, Pabir2, Sucla2, Unc45b, Usp36, Tmpo, Plekhm3,
Tmem26, Slc24a1, Bloc1s2, Itih4, Gorasp2, Arl6ip6, Arhgap44, Traf6, Mtmr12, Mbnl3, Dgkq, Magi2, Tlr7, Washc4, Serinc5, Celf1, Il1a, Abat, Ublcp1, Pja1, Gon4l, Zfp592, Gpha2, Tacc1, Dcdc5,
Trpc3, Tardbp, Jarid2, Ppfia4, Foxo1, Cdkl2, Inpp4b, Zdhhc7, Tbc1d2b, Xrn1, Ing5, Gapvd1, Fam204a, Mcoln2, Zc3h14, Cdc27, Samtor, Esr1, Mpp2, Arhgef37, Gmcl1, Zbtb4, Krtap3-3, Chst13, Ctbs,
Kit, N4bp2l1, Bsn, D630045J12Rik, Hspa4l, Mettl9, Gcm1, Bcam, Cp, Cacul1, MRFAP1L1, Nat8l, Angpt1, Crbn, Nrn1, Mims2, Cnpy1, Nrg3, Olfm1, Rab4a, Pafah1b1, Naa40, Lztr1, Limd1, Rbm20,
Bnip3, Zbtb46, Arsb, Podxl, Rrm2b, Zfp629, Ptar1, Ucn2, Dpysl3, Slc7a6, Elavl1, Birc3, Flad1, Gja3, Prpf40a, Thbs2, Grsf1, Zbtb44, Sdcbp2, Prlr, Gid8, ACSM2A, Slc9d1, Mkx, Mstn,
Miga1, Wdr7, Dcaf12l1, Sub1, Nsd2, Tnrc6b, Setd6, Trpc1, Rbsn, Gipc1, Tgfbr2, Wdr37, Inpp4a, Cdipt, Cd177, Tbc1d15, Sbf1, Kpna2, Mark4, Fstl5, Peg10, Strn, Apbb2, Plcb1, Ret,
Cyp8b1, Ncor1, Ltbp4, Zyg11b, Sema4d, Sf3b4, C5ORF24, Ccdc186, C3ORF62, Tmed7, Kcnk15, Cyp7b1, ZNF395, Slc24a4, Psma5, Calml4, Camkk1, Bend2, Irf2, Alx4, Atrn, Rab10, Adam19, Srp9, Zfp770,
Slu7, Fgb, Vamp1, Ppm1e, Gdap1, Ipo11, Slc24a2, Pgp, Bivm, Psap, Ccdc50, Bloc1s6, Rtl8b, Ank1, Marcks, Slc15a4, Vcf1, Fam13c, Abl1, Egln3, Lmln, Ywhaz, Ccnd1, Fzd3, Nptx2,
Itpripl2, Mef2c, Iqcb1, Pde12, Drc1, Laptm5, Slc25a22, Actbl2, Trim66, Nrg1, Cul2, Atp1b1, Zfp536, Stim1, Morc3, Tmem151b, Luzp1, Pla2g12b, Nrip1, Glcci1, Mat2b, ZNF398, Fam131a, Efcab12, Trim39,
Ccdc172, Unc119b, Kcnab1, Pou2f1, Rhobtb2, Mppe1, Rassf1, Zbtb38, Hus1, Apoa5, Mblac2, Rmnd5a, Zfp322a, Abcc9, Pter, Foxp2, Sgo1, Tlcd4, Col6a5, Myoz1, Slc35b1, Pkp2, Sema3g, Rbmx, Sox17,
Cdkn3, Dgke, Hsdl2, Stard7, Sbno1, Cacna1e, Pard3b, C6ORF89, Tmco1, Eipr1, Fam219a, Tmem120b, Olfm4, Lin9, Dctn5, Atp6ap1, Gpr26, Wnt7b, Lnx2, C6ORF223, Jmy, Scamp4, Slc8a1, Tmem135, Mob3b,
Klf8, Ufm1, Pdzd7, Rab36, Slc30a7, Lrrc55, Snrnp200, Rbak, Zbtb9, Mroh6, Sprn, Slc35f6, Cysrt1, Clrn1, Otud3, Fnbp1l, Slc37a2, Slc25a47, Cimap3, Grk3, Itga6, Erg, Ubap2, Frmd4a, Camsap1,
Ppp2cb, Ahnak, Axin1, Ube2d3, Gabbr1, Fkbp10, Kcna3, Pnma8b, Ptbp3, Aarsd1, Dnajc27, Gan, Atxn3, Nexmif, Dph6, Sec23a, Slc22a7, Rasl12, Tmem14a, Pard3, Eepd1, Spry3, Adcyap1r1, Elk3, Tg,
Fgf2, Cers6, Prkacb, Frrs1l, Vps4b, Tpmt, Arih1, Tmem214, Tcf24, Creb3l2, Hic2, Plekhg4, Srsf12, Lin28b, Epha8, Atxn2, Fxn, Oprl1, Prpf4b, Fnip1, Atp5pf, Cntf, Tvp23b, Papolg, Bnip2,
Ccn4, Atp11a, Coch, Oser1, Bclaf3, Ahcyl2, Arel1, Tmem236, Wdfy1, Pdcd2, Stxbp5l, Ptger2, Slc22a5, Atp8b4, Diaph2, Zfp62, Gopc, Phf2, Gpr107, Marf1, Mcc, Dcdc2a, Xkr6, Scai, Jade2,
Tnfsf15, Slc66a3, Aqp1, Fam117a, Hecw2, Gulp1, Apln, Osbpl8, Gmnc, Ccdc71l, Larp4b, Crebrf, Tsn, Mrpl3, Dlg1, ZNF469, Per2, Gja1, Mtmr9, Slc25a27, Hey1, Scaf1, Ldha, Crispld1, Cacnb4,
Msi2, Dctn4, Vcan, Pcdh7, B3galt6, Ticam2, Syt16, Mllt11, Katnal2, Casp9, Rcbtb2, Hs2st1, Clstn3, Zeb1, Akr1c6, Bms1, Aurka, Frem2, C17ORF100, Stau2, Tsc22d2, Cyp26a1, Prickle2, Emp2, Cfap97,
Nr2f6, C7ORF25, Asph, Nipsnap2, Dhx8, Irak1, Foxa1, Adpgk, Atp8a1, Agpat3, Sorcs2, Gas1, Olfm3, Slc15a2, Acot11, Dclk1, Fam234b, Atxn7l3, Phf20l1, Bckdhb, Tmem79, Nceh1, Dclre1b, Igsf3, Arap2,
Sorbs2, Pcdhb9, Cep85l, Hoxd1, Pten, Tep1, Psme4, Samd4b, Pold3, Map1a, Sertad2, Dok6, Apaf1, Cadps, Zpld1, Crem, Alkbh7, Elmo2, Naa25, Smad4, Tlr4, Dcp1a, Atg4c, Vit, Nova1, Ncoa3,
Kat6b, Dgcr6, Aldh1a1, Pmepa1, Cul4a, Sntb1, Ppm1f, Slit1, Rgsl1, Hsf2bp, Rbm22, C5ORF51, Kcna6, Wipf3, Map1b, Sema3e, Xxylt1, Ppm1a, MT1F, Mrpl17, Tnfaip2, Galnt11, Zc3h13, Kif1b, Rbbp5,
Sgms2, Glmp, Ddx28, Foxn3, Tll1, Pot1a, Hunk, Batf, Rab3b, Tfdp2, Mif4gd, Sema3d, Gmeb2, St8sia1, Zfp382, Cpeb4, Cgnl1, Slc14a1, Cog5, Zswim6, Tle4, Ppp1r13b, Slc7a1, Plek, Vwa1,
Wdr55, Pate4, Tacr3, Smc1a, Strip1, Arhgef16, Mfap3l, Fgd4, Dync2li1, Kcnc4, Bzw1, Tatdn2, Slc35f1, Pals1, Ttc9, Popdc1, Il10ra, Ccr2, Yod1, Nfkbid, Snrk, Mis18a, Kif1c, Twsg1, Prr5l,
Nrsn1, Tagap, Ca8, Reep5, Fndc3b, Ptgs2, Fbn1, Slc30a8, Gstm4, Pim1, Tia1, Runx2, Arhgap21, C11ORF84, Kazn, Gorab, Chic1, Chmp5, Etnk1, Zcchc24, Trim26, Msr1, SLCO1A2, Dip2a, Ube2v2,
Mgam, Isoc1, Bbox1, Sgtb, Colgalt2, Dip2c, Fam81a, Kansl1l, Cldn10, Tab1, Slc5a3, Cxcr6, Atp5mc3, Dusp2, Tmem121b, Nars1, Klf3, Map1lc3b, Slc7a14, ZNF292, Ago4, Psapl1, Abca1, Cramp1, Shisal1,
Rhot1, Dph2, Dstyk, C17ORF75, Nav2, Zc3h7b, Mcemp1, Hnf1b, Cfap20, Rprd1a, Zc3hav1, Vcl, Msl1, Anxa11, Bach1, Rgs1, Krabd3, Stk32b, KLK2, Ppp1r21, Plxna2, Itga10, Tfr2, Crispld2, ZNF213,
Phkb, Kansl1, Slc1a2, Flvcr1, Naaa, Trappc13, Dlgap1, Tpt1, Gid4, Desi1, Mob1b, Arfgef2, Cd300a, Dag1, Fzd7, Swap70, Dop1b, KIAA1324L, Srf, Pex12, Osbpl10, Xpot, Dpf2, Naa30, C2ORF88,
Angptl1, Samd12, Slc29a2, Lrp4, Mbd5, Sdc2, Top2b, Rnls, Lrp8, Kcnh1, C2ORF69, Sgcd, Gnl3l, Gabra4, Cc2d1b, Ube2j1, Cptp, Pak1, Negr1, Cfl2, Rprd1b, Prdm16, Mnx1, Ldlrad4, Fbxo32,
Hgsnat, Slc38a7, TMED7-TICAM2, Nras, Pink1, Dmwd, Otor, Gabrb3, Kcnk7, Usp1, Cpt1a, Upp2, Lypla1, Ptprr, Vapa, Dnajc5, Epg5, Ncam2, Mmut, Ipmk, Arhgap36, Col19a1, Ms4a12, Xiap, Slc2a12,
Tppp, Dnali1, Ppp1cc, Sgcb, Add3, Ccdc141, Rundc3b, Arcn1, Scfd2, Antxr1, H6pd, Appbp2, Ubqln2, Selenov, Psd3, Siah3, Chodl, Slc39a14, Mmadhc, KIAA0368, Hsdl1, Ralgps1, THAP9, Hsp90b1, Tox3,
Efr3a, Shroom3, Timm9, Pde4d, Nhlrc2, Zc3h11a, Nsun2, Pcdh19, Dkk2, Shisa6, Id4, Aig1, Exph5, Tmtc1, Cask, Cd244a, Mdm4, Hsd17b11, Bdp1, Ywhag, Rmdn1, Btg3, Heatr5b, Pcbp2, Gjc1,
Tnni1, Glipr1, Tmcc1, Map3k2, Ubn2, Ttc39b, Phf14, Tor1aip2, Tpm1, Atp8b1, Slamf7, Slc22a15, Arrdc3, Emd, Fmn1, Coq10b, Stimate, Gabrg1, Cyp19a1, Pcgf5, Agps, Cntd1, Zfp512, Tbc1d16, Trarg1,
Psmb11, Tenm1, Cep41, Srek1, Cd79a, Lifr, Ptp4a2, Tmem132a, Slc16a13, Mpp7, Arfip1, Micos10, Carnmt1, Serpinh1, Zc3h12c, Ralyl, Stx1b, Wdr41, Scarb1, Sema3c, Gypa, Syt10, Atxn7l3b, Cnnm1, Slc15a1,
Smarca5, Asap1, C3ORF70, Bnc2, Jrk, Hars2, Aida, DGCR6L, Rhcg, Stra6, Tef, Akap13, Txnrd1, Exoc5, Dcaf11, Ola1, Fubp3, Tmem50a, ZNF397, Cep170b, Socs6, Gprc5b, Stk17b, Ptp4a1, Stk4,
Cilp2, Trmt9b, Pgm3, Apba2, Pnp, Mxi1, Vstm4, Spart, Sf3a1, Celf2, Sap30l, Kdm5a, Reep3, Habp4, Gfra1, Cmip, Ccdc198, Fam241a, Slc23a1, Impact, Ascc3, Esrrg, Herc2, Srcap, Dcaf1,
Pde6a, Ecscr, Psat1, Dcc, Ensa, Gpi1, Sptbn1, Lcor, Ceacam1, Tmod2, Tent5a, Myt1l, Grhl1, Cripto, Wbp2nl, Slc20a2, Focad, CCL3L1, Fem1c, Mtcl3, Dync1li2, Cd44, Fbxl7, Zmat1, Jakmip3,
Dpp8, Nln, Mapre2, Paqr9, Fam199x, Meis1, Mkln1, Zfp608, Nebl, Uxs1, Ripk4, C16ORF72, Arhgef33, Pcsk2, Sae1, Scn9a, BAGE, Myoz3, Rapgef2, Lum, Krt74, Ifnar2, Lox, ZNF644, Dnajc6,
Pfdn4, Sp8, TMEM133, Brwd3, Slc6a14, Mageh1, Stxbp4, Dis3l2, Ezh1, Chmp7, Babam2, Hbs1l, Strip2, Acss1, C12ORF49, Crls1, Il20ra, Zfp319, Gnrhr, Mthfd1, Slc6a3, Eri1, Raver2, Rac1, Nxpe3,
Fam163b, Ubtd2, Myadml2, Tex22, Bicd2, Nid1, Ghrhr, Tfrc, Lrig3, Kcnt2, Syne4, Dsg2, Limch1, Kctd8, Dapp1, Zbed4, DCANP1, Tmem92, Iqce, Glis3, Abhd17b, Ocln, Snx24, Sel1l, Otub2,
Mylk3, Cacna1b, Slc17a4, Gprin3, Txnrd3, Purg, Flrt2, Prkci, Vrtn, Tet3, Rpusd1, Kmt2a, Ptpn21, Dcun1d5, Ntsr1, Sirpa, F2r, Slc2a2, Dbp, Ccdc149, KIAA0408, Arhgap27, Tcf21, Grk2, Errfi1,
Degs1, Lat, Fyttd1, Mterf4, PF4V1, Gfra3, Cdk5r1, Chd9, Pptc7, Aga, Ubash3b, Hnrnpd, Ptger3, Rcan1, Mettl8, Chst15, Gdpd1, Naa50, Cfap44, Myrf, CCL3L3, Foxe1, Nfat5, Rps6ka2, Trim13,
Mmp13, Fzd4, Klf13, Pwwp2a, Rptn, Disc1, Klhl13, Tmem70, Tmem260, Grik3, Kcnh4, Il2rb, Ankrd23, C10ORF62, Sh3glb1, Acvr2b, Atp10b, Tmem80, Atxn7l1, Mettl23, Tmed10, Ica1l, Ccdc18, Abhd2, Ppp1r3f,
BCL2L2-PABPN1, Rora, Mier3, Dstn, Trpm3, Nfasc, Clcn5, Rnf222, Ypel1, Fmn2, Dffb, Gle1, ADSS, Luzp2, Trp53inp1, Ryr3, Sc5d, Slc5a12, Dctn3, Mafk, Cnst, Lrrc49, Pllp, Hlcs, MYEOV,
Rph3a, Plaat5, Cd274, Cpd, Lyn, Slc7a11, C16ORF45, Ermp1, Etv6, Matr3, Caln1, Lclat1, Cxcr1, Lmx1b, Pdpr, Acsl6, Igfbp4, Cpsf7, Prc1, Kcne1, Foxn2, Cldn1, Lpp, Kras, Gas7,
Ccnf, C11ORF87, Lin54, Hoxa1, Arpc1b, Taf4b, Slc10a7, Gata3, Pawr, Kcng4, Ipo7, Runx1t1, Fpgs, Nsmf, Il6st, Eno4, Foxi1, Gk, Myo3b, Arhgap31, Uqcrq, Socs4, Adap1, Rad51b, Aagab,
Kpna6, ZNF783, Gata4, Plxna1, Ccn3, Ndufs5, Sdhaf2, Eps8, Faxc, Znrf1, Bmp3, Pabpn1, Ybx2, Vps45, Prkce, Slc9a1, Klrg1, Meltf, Lrrc8a, Hycc2, Tmem245, Cnksr3, Csnk1d, Cbl, Ube2k, Rlim,
Egln2, Pfkfb2, Elfn2, Ppp1cb, Efhc2, Mgat4a, Prkar1b, Hapln1, Ablim2, Pdcd4, Vps13a, Edar, Epm2a, Elmod2, Ank, Usp31, Sec16b, Rwdd4a, Tnfrsf11b, Ptchd1, Syncrip, Enpp5, Gapt, Sphkap, Asl,
Tifa, Sacm1l, Mn1, Nsmce4a, Slc9a9, Lpin1, Chrna2, Tmem200b, Foxj3, Tiam1, Dpy19l1, Eid2b, Cdc73, Ado, Serp1, Stc1, Chst11, Ppp2r1b, Ak2, Zfp12, Satb1, Nbl1, Tmem125, Rnf144a, Rab14,
Hoxb4, Csdc2, Gxylt1, Ptprb, Idh1, Hif1an, Prps1, Cdon, Nipal4, Desi2, Aar2, Syt13, Fbxl17, Jmjd8, Septin11, Khnyn, Efhc1, Tln2, Steap2, Git2, St8sia3, Mesd, Sar1a, Trerf1, Rab31,
Fgf9, Nus1, Fut9, Rfx5, Eml4, Fbxo28, Rnf213, Sfxn3, Tgfa, Pip4k2a, Ulk2, Zscan30, Zbtb43, Lhfpl3, Ice2, Peds1, Smim15, Igsf5
